proparacaine
Homo sapiens, DSigDB

Evidence: PubChem bioassay activity

Targets (1):
- CYP1A2 (cytochrome P450 family 1 subfamily A member 2)
